Organism: Homo sapiens
Source: DIANA-TarBase v9

Targets supported by PAR-CLIP (45):
AIMP1, BLTP2, CD274, CHEK1, CNBP, CRKL, DHX15, EIF2A, EIF4A2, EIF5, ENSG00000260836, GOLT1B, HDIP1, HSPA8, KLHDC4, KRT10, KRTCAP2, LDHB, LUC7L2, MEF2D, MKI67, MRPL19, NARS1, NPM1, NSF,
NUCLEOLIN, PAFAH1B1, PATL1, PES1, RBM38, RPL27A, RPLP1, RPS12, RPS6, RTN4, SMYD1, TMBIM6, TRIM28, TUBB4B, UBC, USF1, WDR75, YTHDF3, YWHAG, ZNF561

microRNA: hsa-miR-5000-3p
